Organism: Homo sapiens
Source: Enrichr library lncHUB lncRNA Co-Expression
Set type: genes whose expression correlates most with the named gene across public RNA-seq samples
Resource: https://amp.pharm.mssm.edu/lnchub/

Genes (100):
ADAM20 AFG2A AGO3 ALMS1 ANKAR ANKRD26 ANKRD36 ANKRD36B ARID2 ASH1L ATXN1 BDP1 BIRC6 BLTP1 BRWD1 C5orf63 CATSPER2 CCDC7 CDK12 CDR1 CEP350 CPLANE1 DEFB108B DGKH DNAH14
FBXL20 FPGT-TNNI3K GARIN6 GCNT7 GDAP2 GPR52 HAPSTR1 HEATR9 HMBOX1 IL5 INO80D KCNRG KIAA0825 KMT2C LCOR LENEP LNPEP MAP3K2 MBD5 MED1 MLH3 MON2 MRTFB N4BP2L2 NEBL
NF1 NOTCH2NLA NUFIP2 OCLM OR1L4 OR5P2 PATJ PCBD2 PHC3 POU5F2 PRSS37 PRSS48 PUS7L RAPGEF6 RBM12B RC3H1 REL RO60 SHPRH SLC9C1 SPATA31G1 SPDYE1 SPDYE16 SPDYE2 SPDYE2B
SPDYE5 SREK1 TAS2R13 TAS2R19 TAS2R3 TAS2R30 TAS2R4 TRIM13 UBN2 VMP1 VPS13A VPS13B WDR74 ZBED6 ZBTB20 ZBTB37 ZDHHC21 ZNF207 ZNF407 ZNF460 ZNF484 ZNF587B ZNF678 ZNF717 ZNF91

Gene list: SLC25A48-AS1
